Organism: Homo sapiens
Source: Enrichr library SynGO 2024
Set type: genes with a curated synaptic location or function
Resource: https://www.syngoportal.org/

Genes (46):
- YWHAE (tyrosine 3-monooxygenase/tryptophan 5-monooxygenase activation protein epsilon)
- SLC9A6 (solute carrier family 9 member A6)
- INPP4A (inositol polyphosphate-4-phosphatase type I A)
- NRXN3 (neurexin 3)
- CACNG8 (calcium voltage-gated channel auxiliary subunit gamma 8)
- RAP2A (RAP2A, member of RAS oncogene family)
- FRRS1L (ferric chelate reductase 1 like)
- PRKCI (protein kinase C iota)
- STX12 (syntaxin 12)
- PPFIA1 (PPFI scaffold protein A1)
- SST (somatostatin)
- PRKN (parkin RBR E3 ubiquitin protein ligase)
- EPS8 (EGFR pathway substrate 8, signaling adaptor)
- TFRC (transferrin receptor)
- CLPTM1 (CLPTM1 regulator of GABA type A receptor forward trafficking)
- AGAP3 (ArfGAP with GTPase domain, ankyrin repeat and PH domain 3)
- SNX27 (sorting nexin 27)
- ATG5 (autophagy related 5)
- CTNND2 (catenin delta 2)
- DRD4 (dopamine receptor D4)
- GRID2 (glutamate ionotropic receptor delta type subunit 2)
- IGSF11 (immunoglobulin superfamily member 11)
- SYT3 (synaptotagmin 3)
- HSP90AA1 (heat shock protein 90 alpha family class A member 1)
- FLOT2 (flotillin 2)
- CNTNAP2 (contactin associated protein 2)
- DRD5 (dopamine receptor D5)
- CTNND1 (catenin delta 1)
- STX4 (syntaxin 4)
- CAMK2G (calcium/calmodulin dependent protein kinase II gamma)
- CACNG2 (calcium voltage-gated channel auxiliary subunit gamma 2)
- ALS2 (alsin Rho guanine nucleotide exchange factor ALS2)
- SHROOM4 (shroom family member 4)
- PDLIM4 (PDZ and LIM domain 4)
- PORCN (porcupine O-acyltransferase)
- SNX6 (sorting nexin 6)
- CPT1C (carnitine palmitoyltransferase 1C)
- GRID1 (glutamate ionotropic receptor delta type subunit 1)
- RALBP1 (ralA binding protein 1)
- DLG3 (discs large MAGUK scaffold protein 3)
- EFNB2 (ephrin B2)
- GRID2IP (Grid2 interacting protein)
- ERBIN (erbb2 interacting protein)
- ZDHHC5 (zDHHC palmitoyltransferase 5)
- KIF21B (kinesin family member 21B)
- NSG2 (neuronal vesicle trafficking associated 2)

Gene set: Regulation Of Postsynaptic Membrane Neurotransmitter Receptor Levels (GO:0099072) BP
